Organism: Homo sapiens
Source: miEAA, NPInter mature

microRNAs (16):
hsa-miR-590-3p, hsa-miR-1270, hsa-miR-3150a-3p, hsa-miR-3121-3p, hsa-miR-620, hsa-miR-452-3p, hsa-miR-586, hsa-miR-130b-3p, hsa-miR-216b-5p, hsa-miR-141-3p, hsa-miR-675-3p, hsa-miR-3145-3p, hsa-miR-146a-3p, hsa-miR-3175, hsa-miR-9-3p, hsa-miR-146b-3p

microRNA set: CREG2
